Organism: Danio rerio
Source: FishEnrichr library GO Biological Process GeneRIF Predicted zscore
Set type: genes predicted for the term from their co-expression with genes already linked to it

Genes (106):
- actl6a (actin like 6A)
- ajuba (ajuba LIM protein)
- akap12b (A-kinase anchoring protein 12b)
- alcamb (activated leukocyte cell adhesion molecule b)
- amotl2a (angiomotin like 2a)
- apela (apelin receptor early endogenous ligand)
- arf1 (ARF GTPase 1)
- asb11 (ankyrin repeat and SOCS box containing 11)
- cad (carbamoyl-phosphate synthetase 2, aspartate transcarbamylase, and dihydroorotase)
- carm1 (coactivator associated arginine methyltransferase 1)
- ccnd1 (cyclin D1)
- cers2b (ceramide synthase 2b)
- chd7 (chromodomain helicase DNA binding protein 7)
- col18a1a (collagen type XVIII alpha 1 chain a)
- col4a5 (collagen type IV alpha 5 chain)
- col4a6 (collagen, type IV, alpha 6)
- csad (cysteine sulfinic acid decarboxylase)
- cyp26a1 (cytochrome P450 family 26 subfamily A member 1)
- cyp2aa9 (cytochrome P450, family 2, subfamily AA, polypeptide 9)
- dag1 (dystroglycan 1)
- ddx27 (DEAD-box helicase 27)
- ddx39ab (DExD-box helicase 39Ab)
- dkc1 (dyskerin pseudouridine synthase 1)
- dld (deltaD)
- dvl2 (dishevelled segment polarity protein 2)
- eif4ebp3l (eukaryotic translation initiation factor 4E binding protein 3, like)
- elavl1a (ELAV like RNA binding protein 1a)
- ephb4a (eph receptor B4a)
- ephb4b (eph receptor B4b)
- esco2 (establishment of sister chromatid cohesion N-acetyltransferase 2)
- etv4 (ETS variant transcription factor 4)
- ezh2 (enhancer of zeste 2 polycomb repressive complex 2 subunit)
- fbl (fibrillarin rRNA 2'-O-methyltransferase)
- fbn3 (fibrillin 3)
- fgfr1a (fibroblast growth factor receptor 1a)
- frem1b (Fras1 related extracellular matrix 1b)
- frem3 (Fras1 related extracellular matrix 3)
- fzd7a (frizzled class receptor 7a)
- gli1 (GLI family zinc finger 1)
- gli2a (GLI family zinc finger 2a)
- gli2b (GLI family zinc finger 2b)
- gpc4 (glypican 4)
- greb1 (growth regulating estrogen receptor binding 1)
- gspt1l (G1 to S phase transition 1, like)
- hcfc1a (host cell factor C1a)
- hdac1 (histone deacetylase 1)
- hmcn2 (hemicentin 2)
- hoxb1a (homeobox B1a)
- hoxd4a (homeobox D4a)
- id1 (inhibitor of DNA binding 1, HLH protein)
- lama1 (laminin subunit alpha 1)
- lamb1a (laminin subunit beta 1a)
- lbr (lamin B receptor)
- mapk14a (mitogen-activated protein kinase 14a)
- meis3 (myeloid ecotropic viral integration site 3)
- metap2b (methionyl aminopeptidase 2b)
- mmp15b (matrix metallopeptidase 15b)
- mthfd1b (methylenetetrahydrofolate dehydrogenase (NADP+ dependent) 1b)
- mych (myelocytomatosis oncogene homolog)
- nipblb (NIPBL cohesin loading factor b)
- notch3 (notch receptor 3)
- panx1a (pannexin 1a)
- pcna (proliferating cell nuclear antigen)
- pes1 (pescadillo ribosomal biogenesis factor 1)
- pip5k1aa (phosphatidylinositol-4-phosphate 5-kinase, type I, alpha, a)
- plod1a (procollagen-lysine, 2-oxoglutarate 5-dioxygenase 1a)
- plrg1 (pleiotropic regulator 1)
- pou5f3 (POU domain, class 5, transcription factor 3)
- prim1 (DNA primase subunit 1)
- prpf8 (pre-mRNA processing factor 8)
- prps1a (phosphoribosyl pyrophosphate synthetase 1A)
- ptbp1a (polypyrimidine tract binding protein 1a)
- rac1a (Rac family small GTPase 1a)
- rarab (retinoic acid receptor, alpha b)
- ror2 (receptor tyrosine kinase-like orphan receptor 2)
- ruvbl2 (RuvB-like AAA ATPase 2)
- ryk (receptor like tyrosine kinase)
- sae1 (SUMO1 activating enzyme subunit 1)
- sec31a (SEC31 homolog A, COPII coat complex component)
- selenoh (selenoprotein H)
- sfrp1a (secreted frizzled-related protein 1a)
- slc16a1b (solute carrier family 16 member 1b)
- slc43a1a (solute carrier family 43 member 1a)
- smarca4a (SWI/SNF related BAF chromatin remodeling complex subunit ATPase 4a)
- smo (smoothened, frizzled class receptor)
- snai1a (snail family zinc finger 1a)
- snu13b (SNU13 homolog, small nuclear ribonucleoprotein b (U4/U6.U5))
- sox11a (SRY-box transcription factor 11a)
- sox11b (SRY-box transcription factor 11b)
- sox19a (SRY-box transcription factor 19a)
- sox3 (SRY-box transcription factor 3)
- sp5l (Sp5 transcription factor-like)
- ssrp1a (structure specific recognition protein 1a)
- stm (starmaker)
- tbx16 (T-box transcription factor 16)
- tcf3a (transcription factor 3a)
- tp53 (tumor protein p53)
- ttk (ttk protein kinase)
- utp25 (UTP25 small subunit processor component)
- vangl2 (VANGL planar cell polarity protein 2)
- vox (ventral homeobox)
- vrtn (vertebrae development associated)
- wnt5b (wingless-type MMTV integration site family, member 5b)
- yap1 (Yes1 associated transcriptional regulator)
- ybx1 (Y box binding protein 1)
- zbtb16a (zinc finger and BTB domain containing 16a)

Gene set: IMP metabolic process (GO:0046040)
